# SB-242235

Organism: Homo sapiens
Source: DGIdb

Targets (7):
- CSNK1A1 (casein kinase 1 alpha 1): DTC
- PRKACA (protein kinase cAMP-activated catalytic subunit alpha): DTC
- MINK1 (misshapen like kinase 1): DTC
- MAP4K5 (mitogen-activated protein kinase kinase kinase kinase 5): DTC
- MAP4K4 (mitogen-activated protein kinase kinase kinase kinase 4): DTC
- PRKD3 (protein kinase D3): DTC
- CSNK1D (casein kinase 1 delta): DTC
